Organism: Homo sapiens
Source: Harmonizome dataset GO Biological Process Annotations 2015
Set type: biological process

Genes (1404):
HAS3, NPAT, CDH1, TNFRSF1A, EYA1, MAPK1, IFI16, MED21, INHBA, EIF2B5, FGF21, SOX5, POLR2F, HOXA10, SUB1, TLR1, PRDM16, SENP2, RBM15, TSC2, NOX1, MAP2K1, LMO1, PHIP, DYRK2,
KLF7, PDX1, SUPT5H, SRF, HOXB5, DAZL, ATF1, PPARD, INSR, APP, PHF2, TLR9, SSBP3, ILF3, TFAP2E, DAB2IP, PPP1R12A, TRIM28, SLC51B, MSGN1, DHX33, KLF13, GRHL3, SMARCA4, CCNT2,
UCN, MYBL1, KLF5, PDGFB, CENPK, MAFA, FHOD1, C1QTNF2, UBE3A, ING5, DRD2, RBM3, ACVR1, XBP1, ELF3, FZD8, HHEX, NFYC, INSIG1, ACD, CCL2, RUVBL2, HOXD8, PLA2G1B, HES5,
NR5A1, TGFB3, CSF3, SQSTM1, KLF4, BARX2, SOX7, HDAC6, PIK3R1, ARMCX3, TCF12, DNM2, GSX1, CTCF, E2F3, NFATC3, FEV, TNFSF11, NELFE, MAP2K5, CASK, SLC9A1, NIPBL, ERCC6, GATA1,
GTF2H3, TOP2A, GTF2F2, XRCC6, ARID5A, TBK1, FOXK1, RNASEL, BEX1, ALX1, NFATC2, TRIM16, ARID1A, AGO1, SIX1, RLF, EBF2, NR1H3, PARM1, ZNF384, SMAD3, CDK2, POU2F2, PATZ1, BMP4,
HOXB1, SENP1, TAF4, SYK, FOXF2, CDK9, FOXD1, IL5, ARID4B, ARID3B, TP63, WNT6, CSRNP2, TBL1XR1, NAA16, HMBOX1, RPRD1B, MORF4L2, CHUK, FOXC1, FGFR4, ELF5, CREB3L2, CTDP1, ARF4,
PLAGL1, FOXM1, MAPK7, RPS6KB2, BLOC1S2, KMT2D, DDX3X, EIF5AL1, NR1D2, USF1, RFXAP, SMARCAD1, TWIST1, MED6, CD38, CRIPTO, AGO2, TGFB1I1, UQCC1, SOX8, DAZ1, SPI1, RTRAF, C1QBP, TP53BP1,
KDM5A, FHL5, EAF2, TET1, SMAD2, NODAL, MDK, KDM7A, SMARCA2, PKD1, SOST, ATMIN, ITGB1BP1, BMAL2, TFAP2C, CD3E, MAFB, CCNH, CAPRIN2, NIF3L1, MAZ, POLR2B, MEIS2, MAML2, SRC,
MKX, MAML1, SKI, NUCLEOLIN, ZNF326, CEBPE, LRP5, RFX4, MTPN, EIF4A3, SCAP, FCER1A, RTF1, SUPT16H, ATAD2, CBFA2T2, ELAVL1, MNAT1, MICAL2, TNFRSF13C, IL11, UBC, AATF, NR1I2, TXK,
NKX2-3, PRKCQ, COL1A1, TNF, ITGA8, EIF5A, PPARG, FOXC2, POU3F2, MEF2C, HAX1, IL33, NUP62, CCN1, NEK4, MESP2, BHLHA15, GTF2H1, PBX2, PRPF6, UBA52, RBPJ, STAT6, FOXF1, PRKD2,
BMP15, INS, PIM2, IL1B, ZIC3, ZNF462, NFIC, FOXI1, GTF2F1, LMO4, YAP1, PABPC1, PAWR, ICE1, UQCC2, SOX18, FSHB, DLX5, ATRX, ZXDC, HIVEP3, CCR2, DVL2, NAA15, SMARCC1,
HMGN5, NCOA1, SIRT2, LHX5, IL17A, SVIP, GLMN, NFIX, CRX, SOX9, ZBTB17, PPP3CB, PRKDC, ZNF516, AXIN1, LHX2, RNF20, IL9, RAX, SMAD1, TAF1, PCBD1, BRD4, SMO, RFX6,
MED16, TFB2M, GATA5, THRAP3, CHD6, PADI2, NR5A2, CEP290, GLIS3, CDKN2B, DAB2, SMAD7, PROP1, CRTC3, ELK1, FOXA1, SRY, ABLIM2, ATF3, UHRF1, KPNA6, RORC, FOS, RPTOR, PSEN1,
FOXJ1, KLF6, SUPT6H, CHP2, WBP2, USP22, TICAM1, DLX3, WNT7A, TLR3, TFAP2B, FOXJ2, WIZ, AKIRIN2, ZP3, CREB3, TAF15, PPP3CA, TP53INP2, ALYREF, TCEA1, TFDP1, GNL3, NOL11, TARDBP,
ENG, PTH, IL1A, PPRC1, RSF1, GRIP1, TP53INP1, IL12B, IL17F, BCL9, PLAGL2, CAPN3, CEBPA, GDF6, HDAC1, SOX11, MYOCD, MAP2K4, MAS1, CHD1, MSTN, UHMK1, H2AZ1, AHI1, CDON,
LEO1, ARHGEF11, SOX2, FGF23, RUNX1, ARID1B, HEY1, CGA, IFNL1, CALCOCO1, TLR7, LARP1, VHL, YAF2, KAT5, CDK8, HPN, SOX12, RUNX2, CTCFL, PBX1, ASCL1, NFATC4, PASK, RPS9,
TNKS2, RHOG, CTR9, THOC5, RPS4X, NR1I3, RBL1, HOXC13, KLF2, SUPT3H, FOXA2, TET2, CDK5RAP3, ILK, NKX6-1, AHRR, POLR2E, AKT1, FGF10, KLF12, SMAD4, TIRAP, CTBP2, INSIG2, STAT5A,
ZPR1, LMX1B, KDM8, MTOR, RARB, FGF1, FOXH1, ASH2L, GCK, ERBB2, KMT2A, CAND2, SEC14L2, ERCC2, LBP, APBB1, HOXA5, MET, EBF1, HOXA2, EIF5A2, GATA4, SERPINE1, IFT74, HELZ2,
MDFIC, NKX3-1, ELL, BMP5, RPS27L, HMOX1, MED12, NHLH1, NEUROG1, TBR1, CD3D, JUP, HDAC3, HNRNPK, STING1, MECP2, PRMT2, PRG3, PID1, FOXA3, DRD3, DVL3, CDK1, MBTPS2, HJV,
NAMPT, CREB5, NKX2-8, GSK3A, SERPINB7, CD4, JAK2, ELOC, FZD5, ZNF423, KAT2B, JADE1, ITGA6, PIAS2, CREBL2, SHH, ZNF292, SIX6, MRTFA, HOXA7, RORA, MECOM, FGF4, NR4A2, ZNF281,
MAPRE3, ESR1, FUBP1, AFAP1L2, SKAP1, SOAT1, BLM, RIPK1, EVX1, PF4, LHX3, IFNG, OSR2, GPER1, MYB, SERP1, NEUROD2, JAG1, IRF2BPL, ANKRD49, IMP3, HEY2, ELL3, SKIC8, TBX6,
CITED2, ZNF398, F2R, MRPL12, ERCC3, PGR, CCNT1, POLR2I, CCDC62, ARNT2, NCK1, POU4F1, ESRRG, FLI1, RBPJL, EGFR, ELF4, TAF1L, HSPB1, TFAP2A, SIX2, PLAG1, CCR7, CTNNB1, MED24,
IRF8, HDGFL1, FOXO3, GLI2, TRIP4, CCL20, LHX1, HNF4A, NPNT, CKAP2, SREBF2, TCF4, HDAC2, DDX41, ATXN1, UTF1, EIF2A, IHH, PPP1R15A, REL, ZXDA, SFRP1, AFF1, RNF14, GUF1,
POLR2J, TBX1, IL10, CRLF3, DEAF1, PTF1A, NFYA, DDIT3, RFXANK, MTA2, NKX2-5, IL31RA, PPP1R3G, TEF, ATF6, CREB3L4, ONECUT1, SCX, NFE2, NR2F1, IKBKB, ABLIM3, CCL21, HMGB2, PAF1,
HOXD10, MLLT11, CNOT7, PKNOX1, FZD2, THOC1, ARRB2, ICE2, MYBL2, PRKD1, RXRA, SMARCB1, ING1, BCL9L, INPP5K, CBFA2T3, NELFB, GTF2A2, VGLL2, ABRA, MTF2, ASXL2, ZMIZ1, STOML2, POU4F2,
DVL1, SERPINF2, CARD11, POLR2K, ARID4A, LMO2, POU5F1, FZD1, ONECUT3, RNF6, VDR, NELFA, ADIRF, PAIP1, PDGFRB, SNAI1, CDH13, JUN, CEBPG, ATF7IP, NOTCH1, UPF3B, PAXIP1, IKBKG, PSMD9,
EPAS1, EGF, PSRC1, CAMK1, PIWIL2, GALR2, IL25, MLLT10, EPC1, HEYL, SALL4, HIF1A, CHP1, BRDT, TNFRSF8, STAT5B, AKT2, OSM, TBX3, HOXA1, NOG, HOXD9, CARF, NLRC5, BOLL,
CRTC2, PTK2B, GSK3B, MZB1, IGF1, TFEB, STAT3, TGFB1, LPIN3, ZBED3, WNT10B, TGFBR1, MC1R, SERTAD2, EN1, NR2F2, HAND1, MEF2D, CELA1, IGF1R, APOA2, RPS6KA5, ZEB1, SERTAD3, TRIM24,
AGTR2, MAPK9, SPEN, ELOB, CDK5RAP2, POLR2G, SERTAD1, CREBBP, MT3, RPS6KA1, CCL19, MSX1, SUCO, PPM1A, DBP, CALR, NOTCH4, EDF1, POLR2H, CHEK1, AREG, NSD1, RFX3, RELA, FOXK2,
PLSCR1, DMRT1, MAPK3, DNA2, SMARCD1, HMGA1, MAF, IL4, CSRNP3, LPIN1, BAZ1B, KAT2A, FOSL1, TAF9, ELANE, MYF6, POU2F3, CIRBP, RARA, S1PR1, REST, CAND1, MPV17L2, BRPF1, AICDA,
NDP, HRAS, MYF5, UTS2, GLIS2, ABHD14B, FGF2, TTC5, AKNA, MED12L, NFKB1, TLR4, BTRC, TAL1, PDGFA, ING2, FOXP3, CNBP, PFN1, TBX5, KCTD13, SIRT7, CEBPD, MAMSTR, ZIC1,
PARP1, CDX2, NR2C2, SETD3, POU3F3, BMP3, UPF3A, CREB1, UBB, CSRNP1, AGRN, TLX1, ANKRD1, LBH, BMAL1, MAP2K6, ZNF750, IKZF4, GLIS1, ALX4, F2, SS18, PRKN, TAF11, TBL1X,
POLR2C, FHL2, SOX6, NIBAN1, MYO6, KDM3A, ZC3H8, NR2E3, KDM6B, SMAD9, CTC1, IRF6, NRF1, NFIB, ASF1A, PXYLP1, MZF1, USF2, KMT2E, IGBP1, STAT1, ARID3C, RNF10, PAX6, NFAT5,
CHEK2, NFKBIA, CXCL10, NCBP1, TP53, CBFB, TBX20, OSR1, CDKN1C, EEF2, ARID3A, NTF3, CDX4, SMARCD3, TBXT, ADCYAP1, KLF15, ATXN7, NPAS2, IGF2, PITX3, CRTC1, OGT, ARNT, IRF1,
EIF2AK3, HNRNPAB, USP16, MYSM1, SETSIP, ATF5, SBNO2, RIGI, PSMC5, SHOX2, IRF5, HNRNPD, RGCC, NR1H4, AGT, NFE2L1, VSX2, LUM, NCK2, ZNF711, ATF2, SNW1, PAX5, NR6A1, AAMDC,
F2RL1, GREM1, DLL1, PAK3, GABPA, SOHLH1, BCL10, PHF8, POLDIP3, HMGN1, DDN, PINK1, PAXBP1, TASP1, CSRP3, ETV5, BCL3, SPDEF, HSF1, CPEB3, CDX1, PTGES2, GATA3, DCAF6, ZEB2,
BAMBI, NPM1, LDB2, ZBTB38, ATF4, HSPH1, MYOD1, E2F7, GAL, BACH1, IL27, YBX3, POU1F1, ZMIZ2, FOXL2, SP3, TFDP2, NKX2-1, E2F1, WT1, POT1, SAMD4A, TNFAIP1, NEUROD1, FOXE1,
PAX2, MED1, OTX1, SUPT4H1, ATXN7L3, MEIS1, YBX1, HIPK2, AIRE, NOD2, ETV6, RARG, PITX1, YWHAH, NR3C1, GDNF, EBI3, ESRRA, GDF2, ZNF496, MCIDAS, CYTL1, JUND, FOXD3, IRF4,
STK16, TNKS, TRAF6, CITED4, TET3, HAND2, RASL11A, HSF4, ISL1, EGR1, ETV1, UBTF, CHURC1-FNTB, RET, ACVR1B, PARK7, SLC30A9, KITLG, NRL, EPM2AIP1, RBMXL1, HCFC1, NCOA3, CITED1, CLOCK,
RHOQ, HDAC4, JUNB, HNF1A, ZKSCAN3, SIX4, PPARA, ZFAT, NFATC1, KAT6A, NR1D1, PPP3R1, RAN, PICALM, BCAS3, PKD2, EN2, TEAD3, EAPP, ZNF287, TCF7L2, NCOA4, MCF2L, INO80, MEOX1,
NFYB, ZBTB16, SPIC, ACVRL1, SP100, PROX1, EOMES, PBX4, EP300, VEGFA, BRD7, AR, TRIAP1, RFC1, MITF, CAVIN4, GALR3, TESC, NPM2, COA3, MYRF, POLR2A, NEUROG3, SMAD5, TFE3,
FLCN, IRF2, NCBP2, BPTF, POU3F1, GABPB1, HEXB, PAX3, ATF6B, CD28, RBMX, CHURC1, HYAL2, TADA3, HSF2, SMARCC2, ATOH1, PHOX2A, PYGO1, GDF7, DDX39B, BARHL1, BARHL2, SOX10, NRIP1,
PYM1, GCG, EBF3, ZNF148, WRAP53, PLAC8, KAT8, RNF111, CD40, PAX7, TOX3, CNPY2, YEATS4, IKZF2, IL26, IFNB1, IL3, SAFB, ZNF746, CCNA2, IKZF1, PIK3R2, MEN1, NR4A1, POU2F1,
PCBD2, ETV2, MEOX2, IL21, SIX3, CHD8, DYRK1B, GRHL1, NFATC2IP, TFAP4, LDB1, RAMP1, RELB, THRA, MEIS3, OTX2, HMGB1, MAVS, SATB2, ZNF639, CEBPZ, WNT11, SPAG8, ELF2, MAML3,
LARP4B, GRHL2, NR4A3, GTF2H4, ETS2, RB1, EGR2, TCF3, ELF1, MED10, SOX15, ONECUT2, RXRB, FEZF1, GRIN1, MAD2L2, ZSCAN21, NR1H2, ATAD2B, LRP6, MRTFB, RPS27A, SMYD3, FZD7, SREBF1,
TAF2, SIN3A, TBX21, ENY2, GPBP1L1, AMELX, MYOG, TBX19, FGFR2, CREB3L1, CXXC1, LEF1, ZFPM2, PDGFC, ELOA, PPARGC1A, STN1, ERBB4, STAT4, TLR8, KRT17, HOXD13, ID2, TOPORS, CCL5,
LILRB1, PLCB1, PAX9, CSF2, LPIN2, WNT3A, KDM1A, CDK7, BRCA1, GLI3, TLR2, TAF8, RNF4, BCLAF1, FADD, CDK4, CCNE1, NELFCD, CREM, WNT1, CAMTA2, HOXC11, CD80, HSPA5, GPBP1,
RBMS3, SOX4, PUS1, ESRRB, MLXIPL, NPAS3, KAT6B, DDX17, WAC, FSTL3, CREB3L3, TLR6, BCL11B, NFKB2, TNFSF8, LTB, TCEA2, PHF5A, P2RY1, ASXL1, PELP1, RIPK2, MAP2K3, HNF4G, FCER2,
MED13, WNT5A, RGMB, THRB, ETS1, GLI1, CACYBP, FOXN4, GATA2, DBF4B, BMP2, NHLH2, TCF21, ZFP90, CDC42, EPCAM, EPO, NUFIP1, TGFB2, SLC11A1, IRS1, CCN2, CAMKK2, IL6, RRN3,
ASH1L, ILF2, E2F8, BMP7, PRR16, ARFGEF1, RPS6KA3, CIITA, NR2E1, SP1, MED25, WDR5, RPS6KA4, TFAM, TNNI2, IL2, ID4, THBS1, HDAC5, HNF1B, BTG2, CDC7, ROR2, BMPR1A, POLR2L,
SOX17, NOX4, ABLIM1, RNF187, HELT, POU4F3, ADRB2, DHX36, LIN28A, NEUROG2, E2F4, FEZF2, BMP6, CD276, NPAS4, MAGED1, CEBPB, HOXB4, GLMP, ZFPM1, ARRB1, IRAK1, NCOA7, DDX5, EDN1,
GABPB2, MOSPD1, HES1, EREG, MESP1, CAMK4, SALL1, NOBOX, WNT2, CUX1, TCF7L1, HOXA11, NEUROD6, PPARGC1B, NOS1, TEAD2, WWTR1, HOXA13, MAP3K2, NCOA6, PHOX2B, SORBS1, EHF, FZD4, NCOA2,
HMGA2, PAX1, DLX2, MUC1, ARHGEF2, SHC1, NSUN4, RREB1, TERT, TBP, ANKAR, RPS6KB1, RAI1, MYCN, TNIP1, TNIP2, FBXW11, MEF2A, BRCA2, KMT2B, SFRP2, TRERF1, GCM1, PCID2, POLR2D,
NKX2-2, HOXB9, AHR, MAPK14, TFAP2D, MED14, ETV4, NANOG, KHDRBS1, POMC, WWOX, SETX, RAC1, USP21, OVOL2, HGF, CD86, SSRP1, PHB1, UTP15, KDR, HES3, PAX8, WNT4, IRF7,
LIF, PER1, SIRT1, MYDGF, COPS5, KLF1, IRS2, SMARCA1, PIAS1, LGR4, FOXO1, NFE2L2, RXRG, PRDM9, TAF7, MIXL1, NLRP12, MMS19, HEATR1, MED30, APOBEC1, HINFP, LYL1, JAK3, PITX2,
TP73, MTF1, BSX, ITGA2, DNAJC2, FOXO4, IL23A, ZNF268, ELK3, FAM170A, CDC73, NAT14, CCNC, BCL2L12, BMP10, FUBP3, PDGFRA, NFIA, MYC, SLC40A1, MED4, SP7, GALR1, MED17, SS18L1,
AZU1, E2F5, ZIC2, GATA6

Gene list: positive regulation of macromolecule biosynthetic process
Any process that increases the rate, frequency or extent of the chemical reactions and pathways resulting in the formation of a macromolecule, any molecule of high relative molecular mass, the structure of which essentially comprises the multiple repetition of units derived, actually or conceptually, from molecules of low relative molecular mass. (Gene Ontology, GO_0010557)
Link: http://amigo.geneontology.org/amigo/term/GO:0010557
